estramustine CTD 00005921
Homo sapiens, Enrichr library DSigDB

Set type: genes related to a drug: targets, kinase assay hits, perturbation signatures and literature links
Resource: http://tanlab.ucdenver.edu/DSigDB/DSigDBv1.0/

Genes (11):
- ESR1 (estrogen receptor 1)
- USP1 (ubiquitin specific peptidase 1)
- KRT18 (keratin 18)
- NR1H4 (nuclear receptor subfamily 1 group H member 4)
- KAT2A (lysine acetyltransferase 2A)
- BCL2 (BCL2 apoptosis regulator)
- TDP1 (tyrosyl-DNA phosphodiesterase 1)
- VDR (vitamin D receptor)
- AR (androgen receptor)
- POLK (DNA polymerase kappa)
- BLM (BLM RecQ like helicase)
